Organism: Caenorhabditis elegans
Source: Gene Ontology annotations
Aspect: biological process
Evidence codes: IDA direct assay

Genes annotated directly (1):
- unc-11 (Phosphatidylinositol-binding clathrin assembly protein unc-11): involved in, IDA (part of ventral cord neuron; has input glr-1) PMID:12123612

Further genes annotated to more specific terms (3):
cni-1, F41H10.4, let-60

GO term: regulation of receptor localization to synapse
Any process that modulates the frequency, rate or extent of receptor localization to synapse.
Identifier: GO:1902683
Synonyms: regulation of receptor localisation to synapse
Parent terms: is a regulation of localization
Regulates: regulates receptor localization to synapse
Child terms with annotated genes: regulation of neurotransmitter receptor transport, endosome to postsynaptic membrane (1); negative regulation of receptor localization to synapse (1); positive regulation of receptor localization to synapse (1)
